Organism: Mus musculus
Source: Gene Ontology annotations
Aspect: molecular function
Evidence codes: IBA biological aspect of ancestor; IDA direct assay; IEA electronic annotation; ISO sequence orthology

Genes annotated directly (1):
- Gipr: enables, IDA (occurs in plasma membrane; directly positively regulates adenylate cyclase activator activity) PMID:17971513; IEA; IBA; ISO; 1 more

GO term: gastric inhibitory peptide receptor activity
Combining with gastric inhibitory peptide (GIP) and transmitting the signal across the membrane to activate an associated G-protein.
Identifier: GO:0016519
Synonyms: GIP receptor activity; glucose-dependent insulinotropic polypeptide receptor activity
Parent terms: is a G protein-coupled receptor activity
